# 1-phosphatidylinositol-5-kinase activity

Organism: Caenorhabditis elegans
Source: Gene Ontology annotations
Aspect: molecular function
Evidence codes: IEA electronic annotation

Catalysis of the reaction: a 1-phosphatidyl-1D-myo-inositol + ATP = a 1-phosphatidyl-1D-myo-inositol 5-phosphate + ADP + H+.

Genes annotated directly (1):
- ppk-3 (1-phosphatidylinositol-3-phosphate 5-kinase): enables, IEA

Identifier: GO:0052810
Synonyms: 1-phosphatidylinositol 5-kinase activity
Parent terms: is a phosphatidylinositol kinase activity
